Organism: Homo sapiens
Source: Alliance of Genome Resources disease annotations
Evidence codes: IAGP association of genotype and phenotype; IEP expression pattern

Associated genes (6):
- IL1B (interleukin 1 beta): marker, IEP PMID:19585364
- IL6 (interleukin 6): marker, IEP PMID:22025890 | implicated, IAGP PMID:22025890
- IL10 (interleukin 10): implicated, IAGP PMID:20720222
- CX3CR1 (C-X3-C motif chemokine receptor 1): implicated, IAGP PMID:16799040
- TNF (tumor necrosis factor): marker, IEP PMID:21849807; IEP PMID:21139707; IEP PMID:19585364; 1 more | implicated, IAGP PMID:20720222
- HLA-B (major histocompatibility complex, class I, B): implicated, IAGP PMID:12608042; IAGP PMID:9756436

Disease: retinal vasculitis
A vasculitis that is characterized by inflammation of the vascular branches of the retinal artery and has symptom painless decrease of visual acuity, visual floaters, dark spot in vision, decreased ability to distinguish colors, and distortion of images such as linear images.
Identifier: DOID:11563
Parent terms: is a retinal vascular disease; is a vasculitis
